Organism: Danio rerio
Source: Alliance of Genome Resources disease annotations
Evidence codes: IEA electronic annotation

Associated genes (1):
- folr (folate receptor): implicated via orthology, IEA based on FOLR1 (Hsa)

Disease: cerebral folate receptor alpha deficiency
A vitamin metabolic disorder that has material basis in mutations in the folate receptor 1 (FOLR1) gene coding for folate receptor alpha (FRalpha), is located in the brain and is characterized by progressive movement disturbance, psychomotor decline, and epilepsy.
Identifier: DOID:0050719
Synonyms: cerebral folate deficiency; CEREBRAL FOLATE TRANSPORT DEFICIENCY; FOLR1-RELATED CONDITION; NCFTD; neurodegeneration due to cerebral folate transport deficiency
Parent terms: is a vitamin metabolic disorder; is a autosomal recessive disease; is a neuroaxonal dystrophy
